# obsolete abnormally edematous heart

Organism: Xenopus tropicalis
Source: Xenbase phenotype annotations

Genes whose perturbation gives this phenotype (1):
- magoh (mago homolog, exon junction complex subunit): morpholino injection PMID:14745953

Identifier: XPO:0115354
